Hypermobility of distal interphalangeal joints
Homo sapiens, Human Phenotype Ontology gene annotations

Identifier: HP:0006201
Synonyms: Increased mobility of outermost hinge joint
Parent terms: is a Hypermobility of interphalangeal joints

Genes with this phenotype in their diseases (3):
- COL1A2 (collagen type I alpha 2 chain): Cardiac-valvular Ehlers-Danlos syndrome (ORPHA:230851, frequent)
- COL3A1 (collagen type III alpha 1 chain): autosomal dominant Ehlers-Danlos syndrome, vascular type (OMIM:130050)
- ECEL1 (endothelin converting enzyme like 1): distal arthrogryposis type 5D (OMIM:615065, 4/8)
